Organism: Homo sapiens
Source: Probes & Drugs

Targets (14):
- DRD2 (dopamine receptor D2): biochemical pActivity 8.4; cellular pActivity 7.58
- HTR1A (5-hydroxytryptamine receptor 1A): biochemical pActivity 5.98; cellular pActivity 6.46
- ADRA2C (adrenoceptor alpha 2C): biochemical pActivity 6.07
- ADRA2A (adrenoceptor alpha 2A): biochemical pActivity 6.07
- ADRA1D (adrenoceptor alpha 1D): biochemical pActivity 4.75
- DRD1 (dopamine receptor D1): biochemical pActivity 7.8
- HTR1B (5-hydroxytryptamine receptor 1B): antagonist; biochemical pActivity 8.4
- ADRA1B (adrenoceptor alpha 1B): biochemical pActivity 4.75
- DRD3 (dopamine receptor D3): biochemical pActivity 7.8
- DRD4 (dopamine receptor D4): biochemical pActivity 7.8
- ADRA2B (adrenoceptor alpha 2B): biochemical pActivity 6.07
- DRD5 (dopamine receptor D5): biochemical pActivity 7.8
- HTR7 (5-hydroxytryptamine receptor 7): biochemical pActivity 6.33
- ADRA1A (adrenoceptor alpha 1A): biochemical pActivity 4.75

Compound: PD051700
